GO term: positive regulation of hormone secretion
Species: Macaca mulatta
Database: Gene Ontology annotations
Description: Any process that activates or increases the frequency, rate or extent of the regulated release of a hormone from a cell.
Identifier: GO:0046887
Synonyms: up regulation of hormone secretion; up-regulation of hormone secretion; upregulation of hormone secretion
Parent terms: is a positive regulation of cell communication; is a positive regulation of signaling; is a regulation of hormone secretion; is a positive regulation of secretion by cell
Regulates: positively regulates hormone secretion
Child terms with annotated genes: positive regulation of gonadotropin secretion (4); positive regulation of adiponectin secretion (1); positive regulation of peptide hormone secretion (49); positive regulation of histamine secretion by mast cell (4); positive regulation of steroid hormone secretion (6)
Aspect: biological process
Evidence codes: IBA biological aspect of ancestor; IEA electronic annotation

Genes annotated directly (5):
- EDN1 (endothelin 1): involved in, IEA
- EDN3 (endothelin 3): involved in, IEA
- KISS1R (KISS1 receptor): involved in, IBA
- NMB (neuromedin B): involved in, IBA
- SOX11 (SRY-box transcription factor 11): involved in, IEA

Further genes annotated to more specific terms (62):
- GNAQ (G protein subunit alpha q)
- CYP19A1 (cytochrome P450 family 19 subfamily A member 1)
- ADCY8 (adenylate cyclase 8)
- RBP4 (retinol binding protein 4)
- RFX6 (regulatory factor X6)
- C2CD2L (C2CD2 like)
- CRHR1 (corticotropin releasing hormone receptor 1)
- FFAR4 (free fatty acid receptor 4)
- GCK (glucokinase)
- LOC114676216 (uncharacterized LOC114676216)
- TNFSF11 (TNF superfamily member 11)
- MCU (mitochondrial calcium uniporter)
- PDX1 (pancreatic and duodenal homeobox 1)
- NLGN2 (neuroligin 2)
- VAMP8 (vesicle associated membrane protein 8)
- RAC1 (Rac family small GTPase 1)
- RPH3AL (rabphilin 3A like (without C2 domains))
- GPER1 (G protein-coupled estrogen receptor 1)
- SNX4 (sorting nexin 4)
- SLC2A2 (solute carrier family 2 member 2)
- LRRC8A (leucine rich repeat containing 8 VRAC subunit A)
- NEUROD1 (neuronal differentiation 1)
- HFE (homeostatic iron regulator)
- GLUD1 (glutamate dehydrogenase 1)
- TFR2 (transferrin receptor 2)
- C1QTNF3 (C1q and TNF related 3)
- drb1
- LOC694289
- CACNA2D1 (calcium voltage-gated channel auxiliary subunit alpha2delta 1)
- NNAT (neuronatin)
- CAPN10 (calpain 10)
- NR1H4 (nuclear receptor subfamily 1 group H member 4)
- SPP1 (secreted phosphoprotein 1)
- PLA2G3 (phospholipase A2 group III)
- INHBB (inhibin subunit beta B)
- ISL1 (ISL LIM homeobox 1)
- TM7SF3 (transmembrane 7 superfamily member 3)
- GHRL (ghrelin and obestatin prepropeptide)
- SOX4 (SRY-box transcription factor 4)
- NKX3-1 (NK3 homeobox 1)
- FGG (fibrinogen gamma chain)
- MLXIPL (MLX interacting protein like)
- ALDOA (aldolase, fructose-bisphosphate A)
- RAPGEF4 (Rap guanine nucleotide exchange factor 4)
- C1QTNF1 (C1q and TNF related 1)
- KISS1 (KiSS-1 metastasis suppressor)
- FGA (fibrinogen alpha chain)
- TCF7L2 (transcription factor 7 like 2)
- GCG (glucagon)
- PLA2G6 (phospholipase A2 group VI)
- IRS2 (insulin receptor substrate 2)
- TRPM5 (transient receptor potential cation channel subfamily M member 5)
- GALR1 (galanin receptor 1)
- SCT (secretin)
- BLK (BLK proto-oncogene, Src family tyrosine kinase)
- PPP3CB (protein phosphatase 3 catalytic subunit beta)
- UCN (urocortin)
- FFAR1 (free fatty acid receptor 1)
- CRH (corticotropin releasing hormone)
- FGB (fibrinogen beta chain)
- VAMP7 (vesicle associated membrane protein 7)
- AACS (acetoacetyl-CoA synthetase)
